Organism: Mus musculus
Source: Rat Genome Database disease ontology annotations
Evidence codes: IMP mutant phenotype; ISO sequence orthology

Genes annotated directly (38):
- Adgrg1 (adhesion G protein-coupled receptor G1): ISO from ClinVar PMID:15044805
- Aldh5a1 (aldhehyde dehydrogenase family 5, subfamily A1): ISO from ClinVar PMID:17576681
- Arid1a (AT-rich interaction domain 1A): ISO from ClinVar PMID:25741868
- Asxl3 (ASXL transcriptional regulator 3): ISO from ClinVar PMID:25741868
- Cacna1a (calcium channel, voltage-dependent, P/Q type, alpha 1A subunit): ISO from ClinVar PMID:23934111
- Chrna2 (cholinergic receptor nicotinic alpha 2 subunit): ISO from ClinVar PMID:28492532
- Cic (capicua transcriptional repressor): ISO from ClinVar PMID:25741868
- Cit (citron): ISO from ClinVar PMID:25741868
- Cyp2u1 (cytochrome P450, family 2, subfamily u, polypeptide 1): ISO from ClinVar PMID:23176821
- Ddx3x (DEAD box helicase 3, X-linked): ISO from ClinVar PMID:25741868
- Dennd5b (DENN domain containing 5B): ISO from ClinVar PMID:25741868
- Dnah11 (dynein, axonemal, heavy chain 11): ISO from ClinVar PMID:24033266
- Dpp6 (dipeptidylpeptidase 6): ISO from ClinVar PMID:25741868
- Ebf3 (early B cell factor 3): ISO from ClinVar PMID:25741868
- Ehmt1 (euchromatic histone methyltransferase 1): ISO from ClinVar PMID:28492532
- Foxg1 (forkhead box G1): ISO from ClinVar PMID:25741868
- Ifih1 (interferon induced with helicase C domain 1): ISO from ClinVar PMID:25620204
- Kdm5c (lysine demethylase 5C): ISO from ClinVar PMID:25741868
- Kmt2b (lysine (K)-specific methyltransferase 2B): ISO from ClinVar PMID:25741868
- Kras (Kras proto-oncogene, GTPase): ISO from ClinVar PMID:25741868
- Mbp (myelin basic protein): ISO PMID:23614640
- Mecp2 (methyl CpG binding protein 2): ISO from ClinVar PMID:28492532
- Med12 (mediator complex subunit 12): ISO from ClinVar PMID:25741868
- Mob1a (MOB kinase activator 1A): ISO from ClinVar PMID:25741868
- mt-Tl1 (tRNA leucine 1, mitochondrial): ISO from ClinVar PMID:10799437
- Neb (nebulin): ISO from ClinVar PMID:25741868
- Nkx2-5 (NK2 homeobox 5): ISO from ClinVar PMID:25741868
- Parp1 (poly (ADP-ribose) polymerase family, member 1): IMP PMID:21596035
- Pcgf2 (polycomb group ring finger 2): ISO from ClinVar PMID:25533962
- Pla2g6 (phospholipase A2, group VI): ISO from ClinVar PMID:18414213
- Pmm2 (phosphomannomutase 2): ISO from ClinVar PMID:11156536
- Sgta (small glutamine-rich tetratricopeptide repeat (TPR)-containing, alpha): ISO from ClinVar PMID:25741868
- Slc25a10 (solute carrier family 25 (mitochondrial carrier, dicarboxylate transporter), member 10): ISO from ClinVar PMID:25741868
- Surf1 (surfeit gene 1): ISO from ClinVar PMID:10443880
- Syvn1 (synovial apoptosis inhibitor 1, synoviolin): ISO from ClinVar PMID:25741868
- Tbck (TBC1 domain containing kinase): ISO from ClinVar PMID:16199547
- Tnf (tumor necrosis factor): ISO PMID:15765524; ISO PMID:8652010
- Tubb5 (tubulin, beta 5 class I): ISO from ClinVar PMID:25741868

Genes annotated directly: ISO from ClinVar (15):
Tbce Ep300 Myt1l Rps6kc1 Zfp292 Rph3a Samhd1 Rpl10 Pqbp1 Cul4b Mcoln1 Erf Zbtb18 Arid1b Clcn4

Disease: periventricular leukomalacia
Degeneration of white matter adjacent to the CEREBRAL VENTRICLES following cerebral hypoxia or BRAIN ISCHEMIA in neonates. The condition primarily affects white matter in the perfusion zone between superficial and deep branches of the MIDDLE CEREBRAL ARTERY. Clinical manifestations include VISION DISORDERS; CEREBRAL PALSY; PARAPLEGIA; SEIZURES; and cognitive disorders. (From Adams et al., Principles of Neurology, 6th ed, p1021; Joynt, Clinical Neurology, 1997, Ch4, pp30-1)
Identifier: DOID:13088
Synonyms: Cystic Periventricular Leukomalacia; cystic periventricular leukomalacias; Neonatal Cerebral Leukomalacia; Periventricular Encephalomalacia; Periventricular Encephalomalacias; Periventricular Leucomalacia
Parent terms: is a encephalomalacia; is a cerebrovascular disease; is a Premature Infant Diseases
